membrane protein intracellular domain proteolysis
Homo sapiens, miEAA, miRPathDB GO Biological process mature

microRNAs (1):
- hsa-miR-146a-5p
